# Ceroid lipofuscinosis, neuronal 1, infantile

Organism: Homo sapiens
Source: Comparative Toxicogenomics Database

Marker or mechanism genes (10):
- FIS1 (fission, mitochondrial 1): PMID 21224254
- GFAP (glial fibrillary acidic protein): PMID 21224254
- MFN1 (mitofusin 1): PMID 21224254
- PARP1 (poly(ADP-ribose) polymerase 1): PMID 21224254
- PPARGC1A (PPARG coactivator 1 alpha): PMID 21224254
- PPT1 (palmitoyl-protein thioesterase 1): PMID 21224254, 27722792, 7637805
- RPS6KB1 (ribosomal protein S6 kinase B1): PMID 21224254
- SIRT1 (sirtuin 1): PMID 21224254
- SYP (synaptophysin): PMID 21224254
- TFAM (transcription factor A, mitochondrial): PMID 21224254

Identifier: MESH:C537948
